ethanolamine-phosphate phospho-lyase activity
Danio rerio, Gene Ontology annotations

Catalysis of the reaction: H2O + phosphoethanolamine = acetaldehyde + NH4 + phosphate.

Identifier: GO:0050459
Parent terms: is a carbon-oxygen lyase activity, acting on phosphates
Aspect: molecular function
Evidence codes: IBA biological aspect of ancestor; IEA electronic annotation

Genes annotated directly (1):
- etnppl (ethanolamine-phosphate phospho-lyase): enables, IEA; IBA
